Organism: Homo sapiens
Source: Harmonizome dataset COMPARTMENTS Text-mining Protein Localization Evidence Scores
Set type: cellular component
Association: protein-cellular component associations from automated text-mining of biomedical literature
Measurement: association by text-mining

Genes (16):
VIT, NCF4, ATP6AP1, SFTPA1, EIF5A, DNAH8, NNT, FBN2, IRF6, FTL, FTH1, MGAM, GATA4, MKI67, EDN1, ATP11A

Gene set: proton-transporting atp synthase complex, coupling factor f(o)
All non-F1 subunits of a hydrogen-transporting ATP synthase, including integral and peripheral membrane proteins. (Gene Ontology, GO_0045263)
